Transcription factor: DMRTA1 (DMRT like family A1)
Species: Homo sapiens
Database: TFLink, small- and large-scale evidence

Targets (1):
CDKN2A
